Gene set: Ovary OVCAR-4 BTO:0002561 OVCAR4 NCI60
Species: Homo sapiens
Database: Enrichr library ProteomicsDB 2020
Set type: proteins with high abundance in a cell line or tissue by mass spectrometry
Resource: https://www.proteomicsdb.org/

Genes (235):
TPK1 MTPN HEXIM1 SH2D3A CAPS EFHD1 CSRP1 PRKAG2 BCOR MYH14 WWC2 CRIPT KIAA1217 IGFBP7 MYL6B RBBP7 TUFT1 PDE4DIP P3H2 USP40 FKBP2 C6orf132 DSP PANK3 RPP40
TINAGL1 SPDL1 VPS35 RGL2 CEP43 DHPS YAF2 CCDC6 TTC21B SNX14 MTMR10 PIN1 PDLIM7 AMOTL2 ZBTB2 GPN2 SRSF8 KIAA1191 CAPZA2 CORO1B CUTA RBP1 BARD1 CDR2L ARNT
PHF12 ARF4 KRT7 NCAPH2 HINT1 LACTB2 E2F3 CFL1 PLXNA2 CASP2 ZNF618 PPP1R35 GFUS MPLKIP CCDC8 IFT57 PLS3 FCHSD1 MYL6 REXO2 CCDC85C PDXDC1 GSTP1 LYST ZYX
COL4A1 ANXA3 IGFBP3 NDEL1 ARHGEF17 HSPG2 CRIP2 PPA1 ANXA9 NOSIP UBE2H COL18A1 MED25 SYNPO KIF20A REST YWHAB TBX3 CGN HDAC7 CTIF ITGB8 USP33 HGD EPS8L1
CSRP2 HEXIM2 HSPBP1 TCEAL1 BKGD ARHGAP39 WWC1 CALD1 RPAP2 EVI5 CASZ1 ANLN ADAMTS1 OPHN1 ZHX3 CYTH3 MSRB3 FCER1G CPEB4 TWF1 TPMT TFPI2 PEA15 PYCR3 KIFC3
GLRX3 IVNS1ABP AGRN SMG5 TAGLN GTF2IRD1 CRYAB LBH RARS1 CNOT4 PPFIBP1 VPS26A GIPC1 RNF14 MAML1 RHPN2 BOLA2B CLIC3 PMM1 KLC3 ARK2N TRERF1 SEPTIN8 SHKBP1 TMEM102
NR2F6 HOOK2 KRT13 EPS8L2 TRIM16 MMACHC TNRC6C RALGPS2 KRT17 RBMS1 FEZ2 NDRG3 SREBF2 ACTN4 ARHGEF35 TP53BP2 ALDOA DGKH MTMR2 LMTK2 KANK1 MANSC1 TMSB4X FAAP100 BAIAP2
ADAT1 PIP4K2C AIF1L AFAP1L2 LAMA3 TPCN1 SCOC SHROOM1 RNF7 TAGLN2 CKS1B TK1 ZYG11B HSPB6 AKAP9 LAMA5 TWSG1 SAMD4A YAP1 TRIM36 TNRC18 AKT1S1 DDT PPP1R11 MZT1
NCOA4 SENP6 EPPK1 SPICE1 TLE1 LPP SQSTM1 SHROOM3 ARHGEF5 HEATR5A LARP6 PDXK DNAJC6 CDC25C KBTBD2 SHMT1 ARHGAP29 FBLIM1 PEG10 COL4A2 AKR1B1 POLI TRIP11 SHCBP1 CHORDC1
SIK3 PHF21A DVL3 TBCE PPP1R14A KCTD9 TPM1 VPS29 BAIAP2L1 PPP1R14C
